# AMP binding

Organism: Pseudomonas aeruginosa PAO1
Source: Gene Ontology annotations
Aspect: molecular function
Evidence codes: IBA biological aspect of ancestor; IEA electronic annotation

Binding to AMP, adenosine monophosphate.

Genes annotated directly (3):
- acsA1: enables, IEA
- acsB (acetyl-CoA synthetase): enables, IEA
- aceK (bifunctional isocitrate dehydrogenase kinase/phosphatase): enables, IBA

Identifier: GO:0016208
Parent terms: is a adenyl ribonucleotide binding; is a anion binding; is a cation binding
